cortical microtubule organization
Arabidopsis thaliana, Gene Ontology annotations

A process that is carried out at the cellular level which results in the assembly, arrangement of constituent parts, or disassembly of structures formed of microtubules and associated proteins in the cell cortex, i.e. just beneath the plasma membrane of a cell.

Identifier: GO:0043622
Synonyms: cortical microtubule cytoskeleton organization; cortical microtubule organisation
Parent terms: is a cortical cytoskeleton organization; is a cytoplasmic microtubule organization
Aspect: biological process
Evidence codes: IBA biological aspect of ancestor; IDA direct assay; IEA electronic annotation; IGI genetic interaction; IMP mutant phenotype; ISS sequence or structural similarity

Genes annotated directly (39):
- AIP3 (ABI3-interacting protein 3): involved in, ISS
- AT2G28620 (P-loop containing nucleoside triphosphate hydrolases superfamily protein): involved in, IMP PMID:17652157
- AT3G01015 (TPX2 (targeting protein for Xklp2) protein family): acts upstream of or within, IMP PMID:29167353 | involved in, IDA PMID:29167353; IMP PMID:31638649
- AT3G23090 (TPX2 (targeting protein for Xklp2) protein family): acts upstream of or within, IMP PMID:23653471 | involved in, IMP PMID:23653471
- AT4G18570 (Tetratricopeptide repeat (TPR)-like superfamily protein): acts upstream of or within, IMP PMID:31198941; IMP PMID:31623377; IMP PMID:35975703
- CESA6 (cellulose synthase 6): acts upstream of or within, IMP PMID:18583534
- CKL6 (casein kinase I-like 6): involved in, IMP PMID:18945931; IMP PMID:19820321
- CLASP (CLIP-associated protein): involved in, IMP PMID:18716054; IDA PMID:21847104
- CSI1 (binding protein): involved in, IMP PMID:22294619; IMP PMID:22751327; IMP PMID:23623553
- ERH3 (P-loop containing nucleoside triphosphate hydrolases superfamily protein): acts upstream of or within, IMP PMID:16805733; IMP PMID:35975703
- GCP4 (GAMMA-TUBULIN COMPLEX PROTEIN 4): acts upstream of or within, IMP PMID:20118227
- GH9A1 (glycosyl hydrolase 9A1): acts upstream of or within, IMP PMID:18583534
- MAP18 (microtubule-associated protein 18): acts upstream of or within, IMP PMID:17337629
- MAP65-1 (microtubule-associated proteins 65-1): involved in, IMP PMID:20215588
- MPB2C (movement protein binding protein 2C): acts upstream of or within, IMP PMID:19074626 | involved in, IBA
- MPK18 (mitogen-activated protein kinase 18): acts upstream of or within, IMP PMID:19392697
- MPK4 (MAP kinase 4): acts upstream of or within, IMP PMID:20215588 | involved in, IMP PMID:20215588
- NEK5 (Serine/Threonine kinase catalytic domain protein): involved in, IMP PMID:21605211; IBA
- NEK6 (serine/threonine-protein kinase NEK5): acts upstream of or within, IMP PMID:21605211 | involved in, IBA
- Nek7 (NIMA-related kinase 7): involved in, IBA
- NP2 (NPK1-related protein kinase 2): acts upstream of or within, IMP PMID:20215588 | involved in, IMP PMID:20215588
- NP3 (NPK1-related protein kinase 3): acts upstream of or within, IMP PMID:20215588 | involved in, IMP PMID:20215588
- OFP1 (ovate family protein 1): acts upstream of or within, IMP PMID:32005401
- OFP5 (ovate family protein 5): acts upstream of or within, IMP PMID:32005401
- PCAP1 (plasma-membrane associated cation-binding protein 1): acts upstream of or within, IMP PMID:22209764 | involved in, IDA PMID:22209764
- PDF2: involved in, ISS
- PFD1 (PREFOLDIN 1): involved in, ISS
- PFD3 (prefoldin 3): involved in, IDA PMID:19825635
- PFD5 (prefoldin 5): involved in, IDA PMID:19825635; IDA PMID:23583555
- PFD6 (prefoldin 6): acts upstream of or within, IMP PMID:19004800 | involved in, IDA PMID:23583555
- PHS1: acts upstream of or within, IMP PMID:15208393; IMP PMID:19392697 | involved in, IEA
- PLP3a (thioredoxin domain PLP3A-like protein): involved in, IGI with PLP3b PMID:18390592
- PLP3b (thioredoxin domain PLP3B-like protein): involved in, IGI with PLP3a PMID:18390592
- RAC3 (RAC-like 3): acts upstream of or within, IMP PMID:31623377
- RIP3 (ROP interactive partner 4): acts upstream of or within, IDA PMID:22984069
- ROP2 (RHO-related protein from plants 2): acts upstream of or within, IMP PMID:31623377
- SPK1 (guanyl-nucleotide exchange factors;GTPase binding;GTP binding protein): acts upstream of or within, IMP PMID:31623377 | involved in, IBA
- SPR1 (spiral1): acts upstream of or within, IGI with RPN10 PMID:21954463 | involved in, IEA; IBA
- ZWI (kinesin-like calmodulin-binding protein (ZWICHEL)): involved in, IDA PMID:26287478

Genes annotated directly: involved in, IEA; IBA (5):
- SP1L1 (SPIRAL1-like1)
- SP1L2 (SPIRAL1-like2)
- SP1L3 (SPIRAL1-like3)
- SP1L4 (SPIRAL1-like4)
- SP1L5 (SPIRAL1-like5)
